critical COVID-19
Danio rerio, Alliance of Genome Resources disease annotations

A COVID-19 that is characterized by the criteria for acute respiratory distress syndrome (ARDS), sepsis, septic shock, or other conditions that would normally require the provision of life sustaining therapies such as mechanical ventilation (invasive or non-invasive) or vasopressor therapy.

Identifier: DOID:0081012
Synonyms: critical COVID19; critical SARS-CoV-2 infection
Parent terms: is a COVID-19
Evidence codes: IEA electronic annotation

Associated genes (1):
- tlr3 (toll-like receptor 3): marker via orthology, IEA based on TLR3 (Hsa)
